Transcription factor: ZNF746 (zinc finger protein 746)
Species: Homo sapiens
Database: ChEA3 tissue library, all tissues
Content: genes co-expressed with the factor in samples of this tissue

Co-expressed genes (300):
SPI1, ADAM8, ZDHHC18, FMNL1, MYO1F, NFAM1, ARRB2, XPO6, PRMT2IP, R3HDM4, ABTB1, ARAP1, TNFRSF10C, WAS, TREML2, LRRC25, NADK, STK40, LILRB3, ITGAX, FPR1, VSIR, SMAP2, CSF2RB, FAM157A,
AP5B1, CEACAM3, THEMIS2, IL17RA, KDM6B, GRK6, DPEP2, RNF166, PHOSPHO1, VASP, NBEAL2, HCK, CSF3R, MMP25, GMIP, CXCR1, GIGYF1, MED25, GLT1D1, CXCR2, BRD2, NCF2, RARA, CFP, ADGRE5,
MYO9B, P2RY13, NCF1B, C5AR1, TGFB1, ADGRE2, ADGRG3, FRAT1, APOBR, ADGRE3, LRCH4, SBNO2, N4BP1, ELF4, ATG16L2, STAT5B, LYN, FBRS, PTAFR, GPSM3, RP11-206L10.2, NCF1, EFHD2, SIRPB1, TRAPPC10,
TLR2, YPEL3, RASGRP4, ZYX, DOK3, TLR8, GRK2, ARHGAP45, SSH2, AKNA, TRAPPC14, SIGLEC5, ELL, WDTC1, CHST15, FGR, FPR2, RASSF2, ARHGAP27, MGRN1, SLC12A9, DENND3, MAP3K3, SIGLEC9, MBOAT7,
ALOX5, ICAM3, ZNF592, PIK3CD, PPP1R18, AC018755.18, MXD1, ABCA7, MCL1, ARHGAP30, TLE3, MOB3A, PIK3R5, AQP9, SLC6A6, PILRA, GNAI2, CSK, EVI2B, RIN3, CREBBP, CCR3, RENBP, OSCAR, ATG2A,
SIRPB2, STXBP2, SIPA1, EHBP1L1, LILRA1, FKBP8, PLCB2, TREM1, KLF13, RBM38, VNN2, CHST11, NCF4, TNFRSF1B, SAP25, PREX1, PACS1, CRTC2, HLA-B, ARAP3, PHF12, LILRA6, EP300, PROK2, DHX34,
CCDC88B, HRH2, ARHGEF1, LILRA2, STAT6, SHKBP1, WDR26, RNF149, SETD1B, WIPF1, RELT, LILRB2, ARHGAP9, CSNK1G2, UBN1, SLC45A4, CNTROB, PLEKHO2, IL6R, RIPOR2, SH3BP1, IGF2R, LITAF, ARHGEF2, SLC12A6,
FGD3, FCGR3B, HLA-C, CDC42SE1, TYK2, CYTH4, SUN2, TCIRG1, LINGO3, CTDSP1, ZNF710, MARK2, TP53I13, MNDA, SEC14L1, CPPED1, HDAC7, ATOSB, CYTH1, DNM2, CD300LB, NOD2, DYSF, PBX2, SMCR8,
SELPLG, NCF1C, CLASRP, TMEM127, PSTPIP1, UNC13D, REXO1, SLC11A1, KDM4B, CORO1A, CLEC4E, FAM53B, PPM1F, LRP10, PRKCD, TLR9, LSP1, FRAT2, SRCAP, OGFR, KDM2A, LAPTM5, PHC2, WDR81, HLA-E,
TREML3P, KMT2B, RXRA, GYPC, UBALD2, SP1, PPP1R9B, ARHGAP25, ARHGAP4, PACSIN2, TLR6, CLEC7A, HCG27, TECPR2, SECTM1, SIGLEC14, NIBAN1, FHIP1B, AOAH, CTSS, KLHL21, DCAF15, ZNF865, TREML4, PLXNC1,
LLNLF-173C4.2, ELOCP19, BCL6, NATD1, LCP1, IMPDH1, SLC25A37, NLRP1, PTK2B, FFAR2, GAB2, NLRC5, PHKA1P1, TLR4, HCLS1, RHOG, TFE3, RPS6KA1, LFNG, IQSEC1, CTDP1, DENND4B, PPP6R1, MEFV, DOCK8,
MSRB1, FOXO4, PRKD2, STX11, RP3-336K20__B.2, SLC9A8, TMEM164, NCOA4, CNOT3, RASSF5, MARCKSL1P1, TMEM71, TLR1, BAZ2A, PRRT4, CEBPB, APBB1IP, DOCK2, TRABD, RGS14, SH3BP5L, TRANK1, MAP3K11, FOXO3, TAGAP
